Gene list: H3K4me3_CD3 Primary Cells (part 1 of 2)
Species: Homo sapiens
Database: Harmonizome dataset Roadmap Epigenomics Histone Modification Site Profiles
Set type: histone modification site profile
Association: gene-histone modification site profile associations by modification of histone near gene in cell or tissue
Measurement: histone DNA-binding by ChIP-seq

Genes (5859):
A4GALT, AACS, AADAT, AAGAB, AAMP, AARD, AARS2, AASDH, AASDHPPT, AASS, ABAT, ABCA5, ABCB10, ABCB4, ABCB6, ABCB7, ABCC13, ABCC5, ABCD2, ABCD3, ABCE1, ABCG2, ABCG4, ABHD1, ABHD10,
ABHD11, ABHD12B, ABHD17B, ABHD17C, ABHD2, ABHD3, ABHD5, ABHD6, ABL1, ABLIM2, ABT1, ABTB1, ABTB2, ACAA1, ACACA, ACAD11, ACAD8, ACAD9, ACADL, ACADS, ACADSB, ACAT1, ACAT2, ACBD3, ACBD4,
ACER3, ACHE, ACO2, ACOT12, ACOT13, ACOT7, ACOT8, ACOX3, ACP1, ACP2, ACRBP, ACSL3, ACSM3, ACSS1, ACTA2, ACTL6B, ACTN2, ACTR10, ACTR1B, ACTR3B, ACTR5, ACTR6, ACVR1, ACVR1C, ACVR2A,
ACY1, ACY3, ACYP2, ADAM17, ADAM23, ADAMTS1, ADAMTS12, ADAMTS14, ADAMTS15, ADAMTS3, ADAMTS6, ADAMTSL4, ADARB2, ADAT2, ADCK1, ADCK2, ADCY6, ADGB, ADGRA3, ADGRG6, ADGRL1, ADGRV1, ADH5, ADI1, ADIPOR2,
ADK, ADORA1, ADORA2A-AS1, ADORA2B, ADPGK, ADPRH, ADRA1B, ADRB2, ADSL, ADSS1, AEBP1, AFDN, AFDN-DT, AFF3, AFG1L, AFG2A, AFMID, AFTPH, AGA, AGAP1, AGBL2, AGBL3, AGBL4, AGGF1, AGL,
AGMAT, AGO3, AGO4, AGPAT4, AGPAT5, AGTPBP1, AHCTF1, AHI1, AHI1-DT, AHSA1, AHSA2P, AIDA, AIF1L, AIG1, AIMP2, AK7, AK9, AKAP10, AKAP5, AKAP7, AKAP9, AKR1E2, AKR7A2, AKR7A3, AKT1S1,
ALDH1A2, ALDH1A3, ALDH1B1, ALDH2, ALDH3A2, ALDH4A1, ALDH5A1, ALDOA, ALDOC, ALG10, ALG10B, ALG11, ALG12, ALG14, ALG2, ALG3, ALG6, ALG8, ALKBH1, ALKBH3, ALKBH6, ALKBH8, ALOX15B, ALOX5, ALPL,
ALS2, ALYREF, AMACR, AMDHD1, AMER1, AMOT, AMPD3, AMT, AMZ2, ANAPC1, ANAPC10, ANAPC13, ANAPC15, ANAPC16, ANGEL2, ANGPTL2, ANGPTL4, ANGPTL8, ANKEF1, ANKFY1, ANKH, ANKIB1, ANKLE1, ANKMY2, ANKRA2,
ANKRD12, ANKRD13D, ANKRD16, ANKRD18B, ANKRD18DP, ANKRD20A11P, ANKRD20A5P, ANKRD26, ANKRD28, ANKRD29, ANKRD31, ANKRD33B, ANKRD34C, ANKRD35, ANKRD36, ANKRD40, ANKRD42, ANKRD45, ANKRD49, ANKRD54, ANKRD6, ANKRD63, ANKS1B, ANKS3, ANKZF1,
ANLN, ANO10, ANO6, ANPEP, ANTKMT, ANTXR1, ANXA2, ANXA4, ANXA5, ANXA7, AOPEP, AP1AR, AP1B1, AP1S2, AP1S3, AP3B1, AP3B2, AP3M1, AP3S1, AP4B1, AP4E1, AP5S1, AP5Z1, APAF1, APBA1,
APBA3, APBB2, APBB3, APC2, APEX1, APEX2, APH1B, APIP, APLN, APLP2, APOBEC3C, APOM, APOO, APOOL, APTX, AQP11, ARAP1, ARB2BP, ARC, AREL1, ARF4, ARFGEF2, ARFGEF3, ARFIP1, ARFIP2,
ARFRP1, ARG2, ARHGAP10, ARHGAP12, ARHGAP18, ARHGAP19, ARHGAP19-SLIT1, ARHGAP22, ARHGAP24, ARHGAP33, ARHGAP40, ARHGAP42, ARHGAP44, ARHGAP5, ARHGEF10, ARHGEF12, ARHGEF16, ARHGEF18, ARHGEF28, ARHGEF37, ARHGEF39, ARHGEF40, ARHGEF5, ARHGEF7, ARHGEF9,
ARID3A, ARIH2, ARK2C, ARL1, ARL15, ARL16, ARL2BP, ARL3, ARL4A, ARL6, ARL6IP1, ARMC2, ARMC3, ARMC6, ARMC8, ARMC9, ARMH4, ARNT, ARNT2, ARPC4, ARPC4-TTLL3, ARPIN, ARPIN-AP3S2, ARPP21, ARRB1,
ARRDC4, ARSA, ARSJ, ARSK, ARVCF, ASAH2B, ASAP3, ASB1, ASB3, ASB8, ASCC3, ASCL1, ASF1A, ASF1B, ASH1L, ASH2L, ASNS, ASPHD1, ASPM, ASPNAT, ASTE1, ASXL2, ASXL3, ATAD1, ATAD2,
ATAD2B, ATAD3A, ATAD3B, ATAD5, ATE1, ATF2, ATF5, ATF6, ATG10, ATG101, ATG12, ATG14, ATG4A, ATG4B, ATG4C, ATG4D, ATG5, ATG9A, ATL3, ATOH1, ATOSA, ATOSB, ATOX1, ATP10D, ATP11A,
ATP12A, ATP1A1-AS1, ATP1B1, ATP1B2, ATP1B3, ATP2B2, ATP2C1, ATP5F1C, ATP5MC1, ATP5MC2, ATP5MC3, ATP5MK, ATP5PD, ATP5PO, ATP6AP1, ATP6V0A4, ATP6V0D1, ATP6V1C1, ATP6V1C2, ATP6V1D, ATP6V1H, ATP8B2, ATP8B3, ATP8B5P, ATP9B,
ATPAF1, ATPAF2, ATR, ATRNL1, ATXN1L, ATXN7L1, ATXN7L2, AUNIP, AUP1, AURKAIP1, AURKB, AUTS2, AVEN, AXDND1, AZI2, B3GALNT2, B3GNT1, B3GNT4, B3GNT7, B4GALNT3, B4GALT5, B4GALT6, B9D1, B9D2, BAALC,
BAALC-AS2, BABAM2, BAG1, BAG2, BAG4, BAG5, BAIAP2, BAIAP2L1, BAIAP3, BANF1, BANK1, BATF3, BBIP1, BBS10, BBS12, BBS4, BBS5, BBS7, BBS9, BCAP29, BCAR3, BCAS2, BCAS3, BCAS4, BCCIP,
BCDIN3D, BCKDHB, BCL2A1, BCL2L11, BCL6B, BCO2, BCS1L, BDNF, BDNF-AS, BDP1, BEND5, BEND6, BET1, BET1L, BEX2, BICC1, BICD1, BICDL1, BIN1, BIRC2, BIRC5, BLM, BLOC1S5, BLOC1S5-TXNDC5, BLTP2,
BLTP3A, BLTP3B, BLZF1, BMAL1, BMAL2, BMF, BMP2K, BMP3, BMP8A, BMP8B, BMPER, BMPR1A, BMS1, BMS1P4, BNC2, BNIP3, BOD1L1, BOK-AS1, BOLA1, BOLA3, BOLL, BOP1, BORA, BORCS7, BORCS7-ASMT,
BPGM, BPNT2, BRAF, BRCA1, BRCA2, BRD3OS, BRD8, BRDT, BRIP1, BRIX1, BRK1, BRME1, BRMS1L, BROX, BRPF3, BRWD1, BSDC1, BSN, BST1, BST2, BTBD10, BTBD6, BTBD9, BTD, BTF3L4,
BTG4, BTRC, BUB1, BUB1B, BUD13, BUD31, BZW2, C10orf105, C11ORF48, C11orf65, C11orf71, C11orf91, C12orf56, C12orf60, C14orf132, C14orf39, C15orf40, C16orf46, C18ORF21, C19orf25, C19orf38, C19orf44, C19orf47, C19orf48P, C19orf73,
C1D, C1GALT1C1, C1orf115, C1orf122, C1orf159, C1orf174, C1orf220, C1orf53, C1QTNF1, C1QTNF2, C1R, C1RL-AS1, C21orf58, C21orf91, C22orf23, C2CD2, C2CD3, C2CD4B, C2CD4C, C2CD5, C2orf15, C2orf72, C3orf38, C3orf52, C3orf70,
C3orf80, C4orf36, C4orf46, C5orf15, C5orf34, C5orf52, C5orf63, C6orf120, C6orf52, C6orf62, C6orf89, C7orf25, C8orf33, C8orf48, C9orf43, C9orf72, C9orf78, CA12, CA13, CA2, CA8, CABCOCO1, CABP7, CACFD1, CACHD1,
CACNA1A, CACNA1D, CACNA1G, CACNA2D1, CACNA2D2, CACTIN, CADM2, CADPS2, CAGE1, CALB1, CALB2, CALCB, CALR3, CALU, CAMK1D, CAMK2D, CAMK2N2, CAMKMT, CAMLG, CAMTA2, CAND2, CANX, CAPN10, CAPN15, CAPN5,
CAPRIN2, CAPS2, CAPZA1, CARD10, CARD8-AS1, CARINH, CARMIL3, CARTPT, CASC2, CASC3, CASD1, CASK, CASP8AP2, CAST, CAT, CATSPERE, CBFA2T2, CBR4, CBX2, CBY1, CC2D1A, CC2D2A, CC2D2B, CCBE1, CCDC102B,
CCDC110, CCDC112, CCDC121, CCDC122, CCDC124, CCDC13, CCDC134, CCDC136, CCDC138, CCDC14, CCDC144BP, CCDC15, CCDC150, CCDC152, CCDC159, CCDC160, CCDC163, CCDC170, CCDC171, CCDC174, CCDC175, CCDC180, CCDC181, CCDC184, CCDC185,
CCDC191, CCDC28A, CCDC3, CCDC34, CCDC38, CCDC39, CCDC43, CCDC47, CCDC57, CCDC6, CCDC62, CCDC63, CCDC68, CCDC7, CCDC74A, CCDC82, CCDC88A, CCDC93, CCKBR, CCNA1, CCNB1, CCNC, CCND2, CCNE2, CCNF,
CCNI2, CCNJL, CCNQ, CCPG1, CCSER2, CCT5, CCT6A, CCT6A2P, CCT6B, CCZ1, CD24, CD2BP2, CD300LD, CD302, CD320, CD37, CD40, CD70, CD72, CD81, CD99L2, CD99P1, CDA, CDADC1, CDC14B,
CDC20, CDC23, CDC25A, CDC25C, CDC26, CDC37L1, CDC42BPG, CDC50A, CDC6, CDCA4, CDCA5, CDCP1, CDH23, CDH24, CDHR1, CDHR2, CDIN1, CDK1, CDK10, CDK11A, CDK11B, CDK19, CDK2, CDK20, CDK5RAP1,
CDK5RAP3, CDK8, CDKL2, CDKL3, CDKL5, CDKN2B, CDO1, CDON, CDPF1, CDRT15P3, CDS1, CDYL2, CEACAM1, CEBPG, CEBPZ, CECR3, CELF5, CELSR2, CENPA, CENPE, CENPF, CENPH, CENPK, CENPL, CENPM,
CENPO, CENPP, CENPQ, CENPU, CENPW, CEP104, CEP112, CEP126, CEP152, CEP162, CEP170, CEP19, CEP20, CEP290, CEP295, CEP350, CEP41, CEP43, CEP55, CEP57, CEP57L1, CEP63, CEP70, CEP72, CEP83,
CEP89, CEP97, CERCAM, CERKL, CETN3, CFAP119, CFAP144, CFAP161, CFAP206, CFAP20DC, CFAP210, CFAP221, CFAP251, CFAP263, CFAP276, CFAP299, CFAP300, CFAP36, CFAP418, CFAP43, CFAP44, CFAP52, CFAP53, CFAP58, CFAP61,
CFAP65, CFAP69, CFAP70, CFAP90, CFAP91, CFAP92, CFAP95, CFDP1, CFL1P1, CFL2, CFTR, CGGBP1, CGN, CH25H, CHAC1, CHAC2, CHAF1A, CHAF1B, CHAMP1, CHCHD2, CHCHD3, CHCHD4, CHCHD5, CHCHD6, CHD5,
CHD8, CHD9, CHEK2, CHERP, CHFR, CHGB, CHIC1, CHKA, CHKB, CHKB-CPT1B, CHLSN, CHMP1A, CHMP4C, CHMP5, CHMP6, CHN1, CHPT1, CHRAC1, CHRDL1, CHRNA5, CHRNB4, CHST10, CHST13, CHST15, CHST3,
CHST6, CHSY3, CHTF18, CHTF8, CHUK, CIAO1, CIAO3, CIAPIN1, CIB2, CIBAR1, CIBAR1-DT, CIDECP1, CIMAP3, CIMIP2C, CIMIP6, CINP, CIP2A, CIPC, CIRBP-AS1, CISD2, CIT, CITED1, CITED4, CKAP2, CKAP2L,
CKAP4, CKAP5, CKS1B, CKS2, CLASP1, CLASP2, CLCC1, CLCN7, CLDN11, CLDN23, CLDN3, CLEC12A, CLGN, CLIC4, CLIP1, CLIP2, CLIP3, CLK2, CLMN, CLOCK, CLPB, CLPSL2, CLPTM1L, CLSTN2, CLSTN3,
CLTB, CLTC, CLTCL1, CLU, CLUH, CLUL1, CLXN, CLYBL, CMC1, CMC2, CMC4, CMKLR1, CMPK2, CMSS1, CMTM4, CMTR2, CMYA5, CNEP1R1, CNIH2, CNKSR3, CNNM2, CNOT10, CNOT12, CNOT4, CNOT9,
CNP, CNPY4, CNTD1, CNTLN, CNTNAP5, COA1, COA3, COA4, COA5, COA8, COBL, COBLL1, COCH, COG3, COG7, COG8, COL13A1, COL14A1, COL15A1, COL1A2, COL23A1, COL25A1, COL4A3, COL4A4, COL6A2,
COLCA1, COMMD1, COMMD2, COMMD3, COMMD3-BMI1, COMMD4, COMMD6, COMMD8, COPB1, COPB2, COPE, COPG1, COPG2, COPRS, COPS2, COPS4, COPS6, COPS8, COPZ1, COQ2, COQ3, COQ4, COQ8A, COQ8B, COQ9,
CORO1C, COX10, COX11, COX15, COX17, COX20, COX4I1, COX5B, COX6A1, COX7C, COXFA4, COXFA4L3, CPA6, CPAP, CPD, CPEB3, CPED1, CPLANE2, CPLX1, CPNE2, CPNE4, CPNE8, CPOX, CPPED1, CPQ,
CPSF2, CPSF4, CPT1C, CPVL, CPXM1, CR1, CR1L, CR2, CRACDL, CRACR2B, CRADD, CREB3L2, CREG1, CRELD1, CRELD2, CRIPT, CRISPLD1, CRISPLD2, CRMA, CROCC, CROT, CRTAP, CRTC1, CRYBA2, CRYBG1,
CRYGD, CRYGN, CRYL1, CRYZ, CSF2RA, CSGALNACT1, CSNK1E, CSNK1G1, CSRNP2, CSRP2, CSTF2, CSTF3, CT62, CTDSP1, CTDSPL2, CTH, CTHRC1, CTLA4, CTNNAL1, CTNNBIP1, CTNNBL1, CTNS, CTSF, CTSH, CTSO,
CTTNBP2, CTTNBP2NL, CTU1, CTXN1, CUEDC2, CUL1, CUTA, CUTC, CUX1, CWC15, CWC22, CWC25, CWC27, CWF19L2, CXCL1, CXCL2, CXCL3, CXCL6, CXCR1, CXorf58, CXXC4, CYB561A3, CYB5A, CYB5B, CYB5D1,
CYB5D2, CYB5R1, CYB5R2, CYP1B1, CYP26A1, CYP26B1, CYP2J2, CYP2S1, CYP2U1, CYP39A1, CYP46A1, CYP4F22, CYP4V2, CYP51A1, CYRIB, CYS1, CYSTM1, CYTH2, CYTH3, CYTL1, CYTOR, CZIB, D2HGDH, DAB2, DACH2,
DACT1, DAGLA, DAGLB, DAPK2, DARS1, DARS2, DAW1, DBT, DBX1, DCAF11, DCAF17, DCAF6, DCAF8, DCAKD, DCBLD2, DCDC1, DCLRE1B, DCP1A, DCPH1, DCPS, DCTD, DCTN4, DCTN6, DCTPP1, DCUN1D2,
DCUN1D3, DCXR, DDHD2, DDTL, DDX10, DDX11, DDX11L2, DDX18, DDX19A, DDX23, DDX41, DDX42, DDX46, DDX49, DDX50, DDX51, DDX52, DDX54, DDX55, DDX59, DDX60, DDX60L, DECR2, DEDD, DEMA1,
DENND11, DENND1A, DENND2C, DENND3, DENND5A, DENND6B, DEPDC1, DEPDC1B, DEPDC5, DEPP1, DERA, DERL2, DERL3, DESI1, DET1, DEUP1, DFFB, DGAT2, DGCR5, DGCR6, DGKE, DGUOK, DHCR24, DHDDS, DHDH,
DHFR, DHFR2, DHODH, DHRS1, DHRS12, DHRS4, DHRS4L1, DHRS4L2, DHRS7B, DHTKD1, DHX30, DHX34, DHX35, DHX40, DHX57, DIAPH2, DIAPH3, DIDO1, DIPK1A, DIPK1B, DIPK1C, DIRAS2, DISP1, DISP2, DKC1,
DKFZP434A062, DLAT, DLEU1, DLEU7, DLG1, DLG5, DLGAP1, DLGAP5, DLK2, DLL3, DLL4, DMAC2L, DMAP1, DMC1, DMTF1, DMXL2, DNAAF1, DNAAF10, DNAAF4-CCPG1, DNAAF5, DNAAF6, DNAAF8, DNAAF9, DNAH10, DNAH11,
DNAH14, DNAH3, DNAH6, DNAH7, DNAH8, DNAH9, DNAI2, DNAI3, DNAI4, DNAJB2, DNAJB4, DNAJB5, DNAJB9, DNAJC10, DNAJC13, DNAJC17, DNAJC18, DNAJC19, DNAJC24, DNAJC25, DNAJC25-GNG10, DNAJC27, DNAJC27-AS1, DNAJC28, DNAJC3,
DNAL1, DNAL4, DNASE1L1, DNASE1L2, DNER, DNLZ, DNM1P46, DNMT3A, DOC2A, DOC2B, DOCK1, DOCK3, DOCK4, DOCK5, DOCK7, DOCK8-AS1, DOCK9, DOK1, DONSON, DORIP1, DPCD, DPEP2, DPH2, DPH3, DPH6,
DPM1, DPM3, DPP3, DPP7, DPY19L2, DPY19L2P2, DPY19L2P4, DPY19L3, DPY19L4, DPY30, DPYS, DRAM1, DRAM2, DRC11, DRC2, DRD1, DRG2, DSC1, DSCC1, DSEL, DSG2, DSN1, DSP, DSTN, DTD1,
DTD2, DTL, DTNB, DTWD1, DTWD2, DTX1, DTX3, DTX3L, DTX4, DUOX1, DUS1L, DUS4L, DUSP1, DUSP10, DUSP12, DUSP14, DUSP23, DUSP26, DUSP3, DUSP4, DUSP5, DUSP6, DUT, DVL3, DXO,
DYDC1, DYDC2, DYNC1I1, DYNC1LI1, DYNC2H1, DYNC2I2, DYNC2LI1, DYNLL1, DYNLRB1, DYNLRB2, DYNLT2, DYNLT2B, DYNLT3, DYNLT5, DYRK3, DZANK1, DZIP1, DZIP1L, DZIP3, E2F3, E2F5, E2F6, E2F7, EAF1, EAF2,
EARS2, EBAG9, EBF1, EBP, ECD, ECEL1P2, ECH1, ECHDC2, ECI1, EDA, EDA2R, EDC3, EDEM2, EDEM3, EDF1, EDRF1, EEA1, EEF1A1, EEF1A2, EEF1AKMT1, EEF1AKMT2, EEF1B2, EEF1E1, EEF1E1-BLOC1S5, EEF1G,
EEF2KMT, EFCAB10, EFCAB14, EFCAB6, EFCAB7, EFHC1, EFHD1, EFL1, EFNA4, EFNA5, EFR3B, EGFEM1P, EGLN3, EGR1, EGR3, EHD3, EHD4, EHHADH, EID1, EID3, EIF2AK3, EIF2AK4, EIF2B1, EIF2B4, EIF2D,
EIF2S3, EIF3F, EIF3I, EIF3J, EIF4B, EIF4E1B, EIF4E2, EIF4ENIF1, EIF4H, EIF5A2, ELAC1, ELAC2, ELAPOR2, ELL3, ELMOD1, ELMOD2, ELMOD3, ELOF1, ELOVL2, ELOVL3, ELOVL7, ELP2, ELP3, EMC2, EMC3,
EMC4, EMC6, EMC8, EME2, EMILIN2, EML5, EMP1, EMSY, ENAH, ENDOD1, ENDOG, ENDOV, ENHO, ENKD1, ENO4, ENOSF1, ENOX1, ENPP1, ENPP2, ENPP4, ENPP5, ENTPD2, ENTPD7, ENTR1, ENTREP3,
EOGT, EOLA1, EOMES, EP400P1, EPB41L2, EPB41L4A, EPB41L4B, EPG5, EPHA10, EPHA3, EPHA5, EPHB2, EPHB4, EPHX1, EPHX3, EPHX4, EPM2A, EPM2AIP1, EPN3, EPRS1, EPS15L1, EPS8, EPSTI1, ERAL1, ERBB4,
ERC1, ERCC2, ERCC3, ERCC6, ERCC6L, ERCC6L2, ERCC6L2-AS1, ERCC8, EREG, ERG28, ERGIC2, ERI1, ERI2, ERICH5, ERICH6B, ERLEC1, ERLIN1, ERMAP, ERMARD, ERO1A, ERO1B, ERP29, ERP44, ERRFI1, ERVFRD-1,
ERVMER34-1, ESAM, ESM1, ESPL1, ESR2, ESRP1, ESYT3, ETF1, ETFDH, ETNK2, ETV5, ETV6, EVA1C, EVI5L, EXD1, EXD2, EXD3, EXO1, EXO5, EXOC1, EXOC2, EXOC3, EXOC3-AS1, EXOSC1, EXOSC10,
EXOSC5, EXOSC7, EXOSC9, EXTL3, EYA3, EZH2, F3, F5, FA2H, FAAH, FABP3, FADS3, FADS6, FAF2, FAHD2A, FAIM, FAM110C, FAM111B, FAM114A1, FAM114A2, FAM120A2P, FAM120AOS, FAM124A, FAM131B, FAM131C,
FAM135A, FAM149A, FAM149B1, FAM151B, FAM153CP, FAM161A, FAM161B, FAM162B, FAM163A, FAM167A, FAM168A, FAM168B, FAM174A, FAM174B, FAM174C, FAM184B, FAM185A, FAM201A, FAM204A, FAM20A, FAM20B, FAM216A, FAM217B, FAM218A, FAM220A,
FAM222A, FAM227B, FAM229B, FAM234B, FAM241B, FAM24B, FAM24B-CUZD1, FAM3A, FAM3B, FAM3C, FAM47E-STBD1, FAM50B, FAM66B, FAM66C, FAM76A, FAM81A, FAM86C1P, FAM86DP, FAM86HP, FAM90A1, FAM91A1, FAN1, FANCA, FANCB, FANCD2,
FANCE, FANCG, FANCI, FANCL, FAR1, FARP1, FARP2, FARS2, FARSB, FASTKD2, FAT4, FAXC, FBF1, FBLL1, FBLN1, FBLN5, FBLN7, FBN1, FBN2, FBXL18, FBXL19-AS1, FBXL20, FBXL4, FBXL6, FBXL9P,
FBXO10, FBXO11, FBXO16, FBXO2, FBXO22, FBXO25, FBXO3, FBXO30, FBXO31, FBXO32, FBXO38, FBXO45, FBXO47, FBXO48, FBXO5, FBXO7, FBXW11, FBXW2, FBXW4, FBXW9, FCF1, FCHO2, FCHSD1, FCHSD2, FCSK,
FDXACB1, FDXR, FECH, FEM1A, FEN1, FERMT2, FERRY3, FES, FGD1, FGF14-IT1, FGF19, FGF5, FGFBP2, FGFR2, FGGY, FHAD1, FHIP1B, FHOD3, FIBCD1, FICD, FIG4, FIGNL1, FKBP11, FKBP15, FKBP8,
FKRP, FKTN, FLCN, FLJ22184, FLJ30679, FLJ37035, FLNC, FLT3, FLVCR1, FLVCR2, FLYWCH2, FMC1, FMN1, FMO5, FMR1, FN1, FN3KRP, FNBP1L, FNBP4, FNDC3A, FNDC4, FNTB, FOS, FOSL2, FOXA1,
FOXD1, FOXE3, FOXF2, FOXI3, FOXN2, FOXO3, FOXO4, FOXRED1, FOXRED2, FPGT, FPGT-TNNI3K, FRA10AC1, FREM3, FRG1BP, FRMD3, FRMD4B, FRMPD1, FRRS1L, FRS2, FRY, FSAF1, FSD1L, FSIP1, FSTL1, FSTL5,
FTCDNL1, FTH1, FTO, FTSJ1, FTSJ3, FUBP3, FUCA1, FUCA2, FUNDC1, FUT7, FYRD1, FZD2, FZD4, FZD5, FZD7, FZD9, G0S2, G2E3, G3BP1, G6PD, GAA, GAB1, GAB2, GAB3, GABPA,
GABPB1-IT1, GABRA2, GABRB2, GABRD, GAD2, GADD45G, GADL1, GAL3ST4, GALE, GALK2, GALNT10, GALNT11, GALNT3, GALNT4, GALNT7, GAN, GANC, GAPDHS, GAR1, GAREM1, GAS1, GAS2, GAS2L1, GAS2L3, GAS5,
GAS7, GATB, GATC, GATD1, GATD3, GATM, GBA1LP, GBE1, GBGT1, GBP1, GBP5, GBX1, GCA, GCC2, GCLM, GCM2, GCOM1, GDAP1, GDAP2, GDI2, GDPD5, GEM, GEMIN8, GEN1, GET1,
GFOD1, GFOD2, GFOD3P, GFPT1, GFRA2, GFRA3, GFUS, GGACT, GGCX, GGH, GGT7, GHITM, GHR, GHSR, GID4, GID8, GIN1, GINM1, GINS2, GINS3, GINS4, GIPC2, GIPC3, GIT1, GJA3,
GJA4, GJB2, GJC3, GK, GK5, GKAP1, GLA, GLB1L2, GLCE, GLE1, GLI3, GLI4, GLIPR1L2, GLIPR2, GLMN, GLMP, GLO1, GLOD4, GLP1R, GLRA3, GLRB, GLRX5, GLS2, GLT8D1, GLT8D2,
GLYATL1, GLYR1, GM2A, GMDS, GMEB1, GMNC, GMPPB, GMPR2, GNA12, GNA13, GNA14, GNAI1, GNAI3, GNAO1, GNAO1-AS1, GNAZ, GNB1L, GNG11, GNG12, GNG4, GNL3, GNMT, GNPAT, GNPDA2, GNPNAT1,
GNPTG, GNRHR2, GNS, GOLGA1, GOLGA2, GOLGA7, GOLGA8B, GOLGB1, GOLIM4, GOLM2, GOLPH3L, GOLT1A, GOLT1B, GON7, GORAB, GORASP1, GOSR1, GOSR2, GOT1, GOT2, GPAM, GPATCH2, GPATCH4, GPC1, GPC4,
GPC5, GPER1, GPM6B, GPR12, GPR135, GPR158, GPR161, GPR19, GPR27, GPR3, GPR39, GPR55, GPR6, GPR62, GPR63, GPRC5A, GPRC5C, GPRIN2, GPS1, GPSM1, GPSM2, GPT2, GPX3, GRAMD1C, GRAMD2A,
GRB10, GRB14, GREB1L, GRIA2, GRIN1, GRIPAP1, GRK3, GRM2, GRM8, GRN, GRPEL1, GSAP, GSDMD, GSK3A, GSN, GSS, GSTA4, GSTCD, GSTM5, GSTO2, GSTP1, GSTT1, GTF2E1, GTF2F1, GTF2F2,
GTF2H2C, GTF2H2C_2, GTF2H3, GTF2H5, GTF2IRD2, GTF2IRD2B, GTF3C1, GTF3C2, GTF3C3, GTF3C5, GTPBP10, GTPBP2, GTSE1, GTSE1-DT, GUCD1, GUCY2D, GUF1, GULP1, GUSBP1, GUSBP2, GUSBP4, GUSBP5, GXYLT1, GXYLT2, GYS1,
H2AC11, H2AC13, H2AC14, H2AC15, H2AC20, H2AC8, H2AZ1, H2BC14, H2BC18, H2BC21, H2BC5, H2BC9, H2BP1, H4C13, H4C14, H4C15, H4C3, HAAO, HACD1, HACD2, HACL1, HADHA, HADHB, HAND2-AS1, HAP1,
HAR1B, HARS2, HAT1, HAUS2, HAUS4, HAUS8, HAVCR2, HBP1, HBQ1, HCCS, HCFC2, HCG11, HCG25, HCG4, HCK, HCN3, HCRTR1, HDAC11, HDAC4, HDAC5, HDAC6, HDAC8, HDAC9, HDDC2, HDGFL3,
HDHD2, HDIP1, HDLBP, HDX, HEATR1, HEATR5A, HEATR6, HEBP2, HECTD1, HECTD3, HELLS, HELQ, HELZ2, HEMK2, HENMT1, HERC2P2, HERC3, HERC5, HERC6, HES2, HES4, HEXA, HEXA-AS1, HEXIM2, HEYL,
HFE, HFM1, HGS, HGSNAT, HIBCH, HIGD2A, HIGD2B, HILPDA, HINT2, HIP1, HIRA, HIRIP3, HJURP, HLF, HMBOX1, HMG20A, HMG20B, HMGB2, HMGCL, HMGCR, HMGN2, HMGN4, HMGN5, HMGXB3, HMGXB4,
HMMR, HMSD, HNRNPD, HNRNPDL, HNRNPH2, HNRNPUL2, HNRNPUL2-BSCL2, HOATZ, HOMER1, HOMER3, HOMEZ, HOOK1, HOOK3, HORMAD2, HOTTIP, HOXA13, HOXA4, HOXA6, HOXC13, HP1BP3, HPCA, HPCAL4, HPGD, HPN, HPRT1,
HPS4, HPSE, HRH3, HROB, HS1BP3, HS3ST3B1, HS6ST3, HSBP1, HSCB, HSD11B1, HSD11B2, HSD17B10, HSD17B14, HSD17B7P2, HSD52, HSDL1, HSDL2, HSF1, HSP90AA1, HSP90B1, HSPA13, HSPA14, HSPA4L, HSPA6, HSPB6,
HSPBP1, HSPD1, HSPG2, HTATIP2, HTR2A, HTR6, HTR7P1, HTRA2, HUNK, HUS1, HYAL3, HYCC2, HYI, HYKK, IAH1, IBA57, IBTK, ICA1L, ICAM1, ICE1, ICE2, ID1, IDE, IDH3B, IDH3G,
IDI1, IER3IP1, IFFO2, IFI27L2, IFI6, IFIT1, IFIT2, IFIT3, IFIT5, IFITM1, IFNLR1, IFT122, IFT172, IFT20, IFT22, IFT25, IFT27, IFT52, IFT56, IFT57, IFT70B, IFT81, IFT88, IFTAP, IGF1R,
IGF2BP1, IGF2BP2, IGFBP3, IGFBP4, IGFBP6, IGFBP7, IGFLR1, IGSF9, IKBKB, IKBKE, IKZF5, IL12A, IL13RA1, IL15, IL17D, IL17RE, IL1RAP, IL3RA, IL6R, ILDR1, ILDR2, IMMP2L, IMPA1, IMPA2, IMPDH1,
INAFM1, INAVA, ING2, ING3, ING5, INGX, INHBB, INKA1, INKA2, INO80, INO80B, INO80B-WBP1, INO80D, INO80E, INPP1, INPP4B, INPP5B, INPP5F, INSIG2, INSM2, INSR, INTS10, INTS12, INTS14, INTS15,
INTS2, INTS4, INTS4P1, INTS5, INTS7, INTS8, INTS9, INVS, IP6K1, IPMK, IPO7, IPPK, IQCB1, IQCH, IQGAP2, IQSEC1, IQUB, IRAK1, IRAK1BP1, IRAK4, IREB2, IRF2, IRF2BP1, IRF6, IRF8,
IRS4, IRX3, ISCA1, ISG15, ISG20, ISL1, ISM2, ISOC1, ISOC2, IST1, ISY1, ISY1-RAB43, ITFG1, ITGA1, ITGA2, ITGA3, ITGA9, ITGAM, ITGAX, ITGB1, ITGB1BP1, ITGB3, ITGB3BP, ITGB4, ITGB5,
ITIH5, ITPKC, ITPR1, ITSN1, IWS1, IZUMO1, JADE2, JAGN1, JAKMIP1, JAM2, JDP2, JHY, JKAMP, JMJD4, JOSD1, JOSD2, JPH1, JPH2, JPH3, JPX, JRKL, JUN, KANK1, KANK2, KANK3,
KANK4, KAT2A, KAT5, KATNAL1, KATNAL2, KATNB1, KATNBL1, KATNIP, KBTBD11, KBTBD3, KBTBD8, KCMF1, KCNA7, KCNB2, KCNC2, KCND1, KCND3, KCNG1, KCNG3, KCNH1, KCNH2, KCNJ10, KCNJ11, KCNJ4, KCNJ5-AS1,
KCNK13, KCNK9, KCNMB4, KCNQ1OT1, KCNQ2, KCNQ3, KCNQ5, KCNS3, KCNT2, KCTD10, KCTD11, KCTD13, KCTD15, KCTD17, KCTD18, KCTD2, KCTD21, KCTD3, KCTD6, KCTD7, KCTD9, KDELR3, KDM1B, KDM4D, KDM6A,
KDM6B, KDM7A, KDR, KDSR, KGD4, KHDRBS2, KHK, KIAA0319, KIAA0319L, KIAA0586, KIAA0825, KIAA1217, KIAA1328, KIAA1549, KIAA1586, KIAA1958, KICS2, KIDINS220, KIF13A, KIF13B, KIF14, KIF18B, KIF19, KIF1B, KIF20A,
KIF20B, KIF23, KIF26B, KIF27, KIF3B, KIF4A, KIF5A, KIF5C, KIF9, KIFAP3, KIFBP, KIFC3, KIN, KIRREL1, KIRREL2, KITLG, KIZ, KL, KLC2, KLF4, KLHDC10, KLHDC2, KLHDC3, KLHDC8B, KLHDC9,
KLHL12, KLHL18, KLHL22, KLHL23, KLHL26, KLHL27, KLHL3, KLHL32, KLHL35, KLHL5, KLHL7, KMO, KMT2A, KMT5A, KNL1, KNOP1, KPNA3, KPNB1, KRABD1, KRABD3, KRABD4, KRAS, KRCC1, KREMEN1, KRR1,
KRT10-AS1, KRT222, KRTAP12-3, KRTAP4-6, KTI12, KTN1, KTN1-AS1, KY, KYAT1, KYAT3, L2HGDH, L3HYPDH, L3MBTL1, LACC1, LACTB2, LAMA3, LAMA4, LAMA5, LAMC1, LAMC2, LAMP3, LAMTOR2, LAMTOR5, LANCL1, LAP3,
LARS1, LARS2, LAYN, LCA5, LCMT1, LCMT2, LCOR, LDAH, LDLRAD3, LDLRAD4, LEMD3, LENG1, LENG9, LEO1, LETM2, LETMD1, LGALS3, LGALS8-AS1, LGALSL, LGR6, LHFPL1, LHFPL6, LHPP, LIAS, LIF,
LIG1, LIMA1, LIMCH1, LIN52, LIN7B, LIN7C, LINC00240, LINC00265, LINC00312, LINC00336, LINC00421, LINC00467, LINC00471, LINC00473, LINC00475, LINC00485, LINC00526, LINC00574, LINC00612, LINC00652, LINC01465, LINC01558, LINC02167, LINC02872, LINC02913,
LIPA, LIPG, LIPT2, LLGL1, LLPH, LMAN1, LMAN2L, LMBR1, LMBRD2, LMCD1, LMF1, LMNTD2, LMTK1, LNP1, LNPEP, LNPK, LOC100129361, LOC100129518, LOC100129620, LOC100130451, LOC100132077, LOC100132352, LOC100132356, LOC100133091, LOC100133315,
LOC100134368, LOC100134868, LOC100240735, LOC100268168, LOC100270746, LOC100270804, LOC100272217, LOC100287015, LOC100287042, LOC100287846, LOC100287944, LOC100288069, LOC100288181, LOC100288842, LOC100288846, LOC100288974, LOC100289511, LOC100289561, LOC100294362, LOC100499484, LOC100499489, LOC100506083, LOC100506178, LOC100506368, LOC100506388,
LOC100506730, LOC100506804, LOC100507053, LOC100507250, LOC100507373, LOC100507462, LOC100507501, LOC100630918, LOC100630923, LOC100631378, LOC150776, LOC154761, LOC200726, LOC220729, LOC256880, LOC257396, LOC283194, LOC283335, LOC283683, LOC283922, LOC284023, LOC284080, LOC284648, LOC284798, LOC285074,
LOC285484, LOC285626, LOC286059, LOC339529, LOC339803, LOC339874, LOC375196, LOC389705, LOC391322, LOC399815, LOC400548, LOC401052, LOC439994, LOC440461, LOC441601, LOC554206, LOC642846, LOC642852, LOC643201, LOC643387, LOC643542, LOC643733, LOC643770, LOC645166, LOC645513,
LOC646626, LOC646762, LOC648987, LOC652276, LOC653653, LOC654342, LOC728024, LOC728743, LOC728752, LOC728819, LOC729506, LOC730101, LOC81691, LONRF1, LOXL2, LOXL4, LPAR1, LPAR3, LPCAT3, LPCAT4, LPGAT1, LRAT, LRCH2, LRGUK, LRIG1,
LRIG2, LRIG3, LRP1, LRP11, LRP12, LRP6, LRPAP1, LRPPRC, LRR1, LRRC1, LRRC20, LRRC23, LRRC32, LRRC34, LRRC38, LRRC4, LRRC40, LRRC41, LRRC49, LRRC4C, LRRC57, LRRC61, LRRC71, LRRC75B, LRRC8A,
LRRC8E, LRRCC1, LRRFIP2, LRRIQ1, LRRIQ3, LRRK1, LRRK2, LRTOMT, LRWD1, LSM1, LSM10, LSM7, LSR, LTA4H, LTAP1, LTBP1, LTBR, LTO1, LURAP1, LVRN, LXN, LY6S-AS1, LYAR, LYN, LYRM1,
LYRM2, LYRM4, LYSET, LYSMD1, LYSMD2, LYSMD3, LYSMD4, LZTR1, M1AP, MACC1, MACF1, MACO1, MACROD1, MACROD2, MAD2L1, MAD2L1BP, MAD2L2, MAF1, MAFB, MAFG-AS1, MAFK, MAGEE2, MAGEF1, MAGI1, MAGI2-AS3,
MAGOHB, MAK16, MAN1A2, MAN1B1, MAN2C1, MANBA, MANBAL, MANEA, MANSC1, MAP1LC3B2, MAP2K5, MAP2K7, MAP3K10, MAP3K13, MAP3K14, MAP3K15, MAP3K20, MAP3K3, MAP3K5, MAP3K8, MAP3K9, MAP4K1, MAP4K3, MAP6, MAP7D2,
MAP9, MAPDA, MAPK11, MAPK15, MAPK3, MAPK4, MAPK8IP1, MAPK8IP2, MAPK9, MAPKAP1, MAPKBP1, MAPRE3, MARCHF3, MARCHF4, MARCHF5, MARCHF6, MARCKS, MARK1, MARK2P9, MARVELD2, MARVELD3, MAST2, MAST4, MASTL, MAT2A,
MATCAP2, MATK, MAU2, MBD3, MBD4, MBD5, MBIP, MBLAC1, MBNL3, MBOAT1, MBOAT2, MBTD1, MBTPS2, MC1R, MCC, MCCC2, MCEE, MCF2L, MCFD2, MCM10, MCM2, MCM3, MCM4, MCM6, MCMBP,
MCMDC2, MCOLN3, MCPH1, MCRS1, MCTP1, MCTS1, MCUR1, MDFI, MDH1, MDH1B, MDK, MDM2, MED10, MED11, MED13, MED16, MED23, MED25, MED26, MED29, MED30, MED31, MED7, MED8, MEF2B,
MEG3, MEGF10, MEGF8, MEI1, MEIOB, MEIOC, MELK, MERTK, MET, METAP1, METAP1D, METAP2, METTL1, METTL13, METTL14, METTL16, METTL18, METTL21A, METTL25, METTL27, METTL2A, METTL4, METTL6, MEX3B, MFAP3,
MFGE8, MFN1, MFSD1, MFSD11, MFSD2B, MFSD6, MGAT2, MGC16275, MGC45800, MGC72080, MGLL, MGMT, MIB1, MIB2, MICAL2, MICAL3, MICU1, MICU3, MIER1, MIF4GD, MIGA1, MIIP, MIMS1, MIMS2, MINDY3,
MINDY4, MIOS, MIPEP, MIPOL1, MIR1207, MIR124-2, MIR1292, MIR1538, MIR1539, MIR210, MIR210HG, MIR2277, MIR22HG, MIR2682, MIR3150A, MIR3150B, MIR3185, MIR31HG, MIR3202-2, MIR320A, MIR34B, MIR3652, MIR3655, MIR3656, MIR3661,
MIR3665, MIR3680-1, MIR3928, MIR3936HG, MIR423, MIR4322, MIR4449, MIR4453, MIR4466, MIR4488, MIR4519, MIR4638, MIR4651, MIR4665, MIR4707, MIR4710, MIR4729, MIR4738, MIR4741, MIR4754, MIR4757, MIR4767, MIR4783, MIR4787, MIR484
